Gm10562
Mus musculus, miEAA, NPInter mature

microRNAs (18):
mmu-miR-295-3p mmu-miR-193a-3p mmu-miR-499-5p mmu-miR-370-3p mmu-miR-7220-3p mmu-miR-134-5p mmu-miR-96-5p mmu-miR-296-5p mmu-miR-199a-5p mmu-miR-6370 mmu-miR-6369 mmu-miR-615-3p mmu-miR-744-5p mmu-miR-193b-3p mmu-miR-760-3p mmu-miR-503-5p mmu-miR-199b-5p mmu-miR-182-5p
